Organism: Danio rerio
Source: Alliance of Genome Resources disease annotations
Evidence codes: IEA electronic annotation

Associated genes (1):
- copa (coat protein complex I subunit alpha): implicated via orthology, IEA based on COPA (Hsa), Copa (Mmu)

Disease: autoimmune interstitial lung, joint, and kidney disease
An autoimmune disease that is characterized by interstitial lung disease, inflammatory arthritis, and immune complex-mediated renal disease and that has material basis in heterozygous mutation in the COPA gene on chromosome 1q23.
Identifier: DOID:0081242
Synonyms: AILJK; autoimmune interstitial lung disease-arthritis syndrome; autoinflammation and autoimmunity, systemic with immune dysregulation; COPA-RELATED CONDITION; COPA syndrome
Parent terms: is a autosomal dominant disease; is a interstitial lung disease; is a autoimmune disease; is a kidney disease; is a primary immunodeficiency disease; is a arthritis
